Organism: Homo sapiens
Source: Gene Ontology annotations
Aspect: biological process
Evidence codes: IEA electronic annotation; IMP mutant phenotype; ISS sequence or structural similarity; TAS traceable author statement

Genes annotated directly (5):
- VPS35 (VPS35 retromer complex component): involved in, IEA
- LAPTM4B (lysosomal protein transmembrane 4 beta): involved in, IMP PMID:25588945
- MGAT3 (beta-1,4-mannosyl-glycoprotein 4-beta-N-acetylglucosaminyltransferase): acts upstream of or within, ISS
- ATP13A2 (ATPase cation transporting 13A2): involved in, TAS PMID:22885599
- USP8 (ubiquitin specific peptidase 8): involved in, IMP PMID:27444016

GO term: negative regulation of lysosomal protein catabolic process
Any process that stops, prevents or reduces the frequency, rate or extent of lysosomal protein catabolic process.
Identifier: GO:1905166
Synonyms: down regulation of cellular protein breakdown in lysosome; down regulation of cellular protein catabolic process in lysosome; down regulation of cellular protein catabolism in lysosome; down regulation of cellular protein degradation in lysosome; down regulation of lysosomal protein catabolic process; down regulation of lysosomal protein catabolism
Parent terms: is a negative regulation of protein catabolic process in the vacuole; is a regulation of lysosomal protein catabolic process
Regulates: negatively regulates lysosomal protein catabolic process
